Organism: Homo sapiens
Source: miEAA, miRBase Seed family mature

microRNAs (2):
- hsa-miR-1260a
- hsa-miR-1260b

microRNA set: UCCCACC
